microRNA set: RP11-783K16.5
Species: Homo sapiens
Database: miEAA, NPInter mature

microRNAs (1):
- hsa-miR-106a-3p
